Organism: Homo sapiens
Source: DoRothEA, low-confidence levels D and E
Confidence scale: A (highest, curated) to E (lowest, predicted from motifs or co-expression)

Confidence E, positive mode of regulation (98):
ZNF708, BROX, CRNKL1, ZNF14, TRIP11, GPRASP2, ZNF568, DSTYK, PHAX, BLZF1, LRRC57, ESCO1, RPRD2, IREB2, ZNF557, ZNF45, DDX6, ZNF354C, RMND5A, ZNF562, ZDBF2, FCHO2, ERV3-1, MED1, CHD8,
GID8, EIF5, ZNF570, ZNF669, THUMPD1, FBXO28, RNF169, ZNF813, ZSCAN25, ZNF229, ZNF585B, ZNF268, ZIK1, SIRT1, TOPORS, ZXDB, KIAA1143, ZNF543, ATMIN, ZNF197, ATXN7L3B, ZNF383, CDKN2AIP, ZNF200, SRSF8,
ZNF561, ZNF502, CHAMP1, APPBP2, ZNF304, ZNF134, HECTD1, ZNF329, TRIM4, RIMOC1, ZKSCAN5, METTL14, SLK, SREK1IP1, ZNF416, VPS4B, TRAPPC2B, SOCS6, SMCR8, ZNF101, PHACTR4, USP51, ZNF264, TAB3, METTL16,
ZNF844, ZNF773, ZNF615, ZFP3, ZNF812P, ULK2, ZNF16, TFDP2, SMU1, TOR1AIP1, ZSCAN12, ZNF677, ZNF92, KLHL9, ZNF470, ZNF766, VIRMA, ZNF614, SAMD9, ZNF350, ZFP37, ZNF829, ZNF649

Transcription factor: ZNF426 (zinc finger protein 426)
